Organism: Escherichia coli K-12 MG1655
Source: iModulonDB, dataset precise1k
Method: independent component analysis of an RNA expression compendium
Expression variance explained: 0.14%

Member genes:
- nagC (b0676): DNA-binding transcriptional dual regulator NagC [Transcription]
- nagA (b0677): N-acetylglucosamine-6-phosphate deacetylase [Carbohydrate transport and metabolism]
- nagB (b0678): glucosamine-6-phosphate deaminase [Nucleotide transport and metabolism]
- nagE (b0679): N-acetylglucosamine specific PTS enzyme IIABC component [Carbohydrate transport and metabolism]
- chiP (b0681): chitobiose outer membrane channel [Cell wall/membrane/envelope biogenesis]
- chiQ (b0682): lipoprotein ChiQ [Cell wall/membrane/envelope biogenesis]
- ydeM (b1497): putative anaerobic sulfatase maturation enzyme YdeM [Energy production and conversion]
- ydeN (b1498): putative sulfatase [Inorganic ion transport and metabolism]
- dtpA (b1634): dipeptide/tripeptide:H(+) symporter DtpA [Intracellular trafficking, secretion, and vesicular transport]
- nemR (b1649): DNA-binding transcriptional repressor NemR [Transcription]
- chbC (b1737): N,N'-diacetylchitobiose-specific PTS enzyme IIC component [Carbohydrate transport and metabolism]
- chbB (b1738): N,N'-diacetylchitobiose-specific PTS enzyme IIB component [Carbohydrate transport and metabolism]
- tyrP (b1907): tyrosine:H(+) symporter [Amino acid transport and metabolism]
- galP (b2943): galactose:H(+) symporter [Amino acid transport and metabolism]
- glmS (b3729): L-glutamine--D-fructose-6-phosphate aminotransferase [Cell wall/membrane/envelope biogenesis]
- glmU (b3730): fused N-acetylglucosamine-1-phosphate uridyltransferase and glucosamine-1-phosphate acetyltransferase [Cell wall/membrane/envelope biogenesis]
- tpiA (b3919): triose-phosphate isomerase [Nucleotide transport and metabolism]

iModulon: GlcNAc iModulon
Regulator: NagC and Crp
Function: Amino sugar transport, biosynthesis and catabolism
Category: Uncharacterized
Overlap with the known regulon: precision 53%, recall 39%
